Organism: Homo sapiens
Source: miEAA, miRBase Seed family mature

microRNAs (2):
- hsa-miR-1199-5p
- hsa-miR-6751-3p

microRNA set: CUGAGCC
